Relations of Homo sapiens CALCA in MSigDB transcription factor motif sets, through Pathway Commons

CALCA has its expression controlled by ATF3; ESRRA; FOXA1; NF1; POU3F1; REPIN1; RORA.